GO term: cAMP catabolic process
Species: Candida albicans SC5314
Database: Gene Ontology annotations
Description: The chemical reactions and pathways resulting in the breakdown of the nucleotide cAMP (cyclic AMP, adenosine 3',5'-cyclophosphate).
Identifier: GO:0006198
Synonyms: 3',5' cAMP catabolic process; 3',5' cAMP catabolism; 3',5'-cAMP catabolic process; 3',5'-cAMP catabolism; adenosine 3',5'-cyclophosphate catabolic process; adenosine 3',5'-cyclophosphate catabolism
Parent terms: is a purine ribonucleotide catabolic process; is a cyclic nucleotide catabolic process; is a cAMP metabolic process
Aspect: biological process
Evidence codes: IEA electronic annotation

Genes annotated directly (1):
- PDE1 (3',5'-cyclic-nucleotide phosphodiesterase PDE1): acts upstream of or within, IEA
